Organism: Mus musculus
Source: DIANA-TarBase v9

Targets supported by HITS-CLIP (11):
- Ap5m1 (adaptor-related protein complex 5, mu 1 subunit)
- Mdh1 (malate dehydrogenase 1, NAD (soluble))
- Ap3d1 (adaptor-related protein complex 3, delta 1 subunit)
- Tmem64 (transmembrane protein 64)
- H1f2 (H1.2 linker histone, cluster member)
- Spred1 (sprouty protein with EVH-1 domain 1, related sequence)
- Pgap1 (post-GPI attachment to proteins 1)
- Zbtb18 (zinc finger and BTB domain containing 18)
- Crk (Crk proto-oncogene, adaptor protein)
- Ube2k (ubiquitin-conjugating enzyme E2K)
- Arf1 (ARF GTPase 1)

microRNA: rco-miR156h
